# Hyperhomocystinemia

Organism: Homo sapiens
Source: DisGeNET, all sources
Class: Finding

Score 0.1 to 0.3 (11):
- AHCY (adenosylhomocysteinase)
- CBS (cystathionine beta-synthase)
- MTHFR (methylenetetrahydrofolate reductase)
- MTR (5-methyltetrahydrofolate-homocysteine methyltransferase)
- MTRR (5-methyltetrahydrofolate-homocysteine methyltransferase reductase)
- PRDX1 (peroxiredoxin 1)
- ABCD4 (ATP binding cassette subfamily D member 4)
- MMACHC (metabolism of cobalamin associated C)
- MMADHC (metabolism of cobalamin associated D)
- LMBRD1 (LMBR1 domain containing 1)
- SLC25A42 (solute carrier family 25 member 42)

UMLS: C3806347
